Gene list: positive regulation of t cell tolerance induction
Species: Homo sapiens
Database: Harmonizome dataset GO Biological Process Annotations
Description: Any process that activates or increases the frequency, rate, or extent of T cell tolerance induction. (Gene Ontology, GO_0002666)
Link: http://amigo.geneontology.org/amigo/term/GO:0002666
Set type: biological process
Association: gene-biological process associations from curated gene annotations
Measurement: association by literature curation

Genes (7):
- CBLB (Cbl proto-oncogene B)
- CD3E (CD3 epsilon subunit of T-cell receptor complex)
- FOXP3 (forkhead box P3)
- HLA-G (major histocompatibility complex, class I, G)
- IDO1 (indoleamine 2,3-dioxygenase 1)
- ITCH (itchy E3 ubiquitin protein ligase)
- TGFBR2 (transforming growth factor beta receptor 2)
